endoplasmic reticulum membrane
Xenopus laevis, Gene Ontology annotations

The lipid bilayer surrounding the endoplasmic reticulum.

Identifier: GO:0005789
Synonyms: ER membrane
Parent terms: is a organelle membrane; part of nuclear outer membrane-endoplasmic reticulum membrane network; part of endoplasmic reticulum subcompartment
Child terms with annotated genes: glycosylphosphatidylinositol-N-acetylglucosaminyltransferase (GPI-GnT) complex (1); signal peptidase complex (9); oligosaccharyltransferase complex (13); rough endoplasmic reticulum membrane (10); smooth endoplasmic reticulum membrane (2); sarcoplasmic reticulum membrane (21); VCP-NPL4-UFD1 AAA ATPase complex (2); extrinsic component of endoplasmic reticulum membrane (2); GPI-anchor transamidase complex (5); MHC class I peptide loading complex (1); EMC complex (13); cytoplasmic side of endoplasmic reticulum membrane (1); endoplasmic reticulum tubular network membrane (5); perinuclear endoplasmic reticulum membrane (3); IRE1-TRAF2-ASK1 complex (1)
Aspect: cellular component
Evidence codes: IDA direct assay; IEA electronic annotation; ISS sequence or structural similarity

Genes annotated directly (7):
- dpm1.S (dolichyl-phosphate mannosyltransferase polypeptide 1, catalytic subunit S homeolog): located in, ISS
- pgap2.L (post-GPI attachment to proteins 2 L homeolog): located in, ISS
- rtn1.S (reticulon 1 S homeolog): located in, IEA; ISS PMID:17969151
- tmem147.S (transmembrane protein 147 S homeolog): is active in, ISS | located in, IEA
- ctdnep1.L (CTD nuclear envelope phosphatase 1 L homeolog): located in, ISS
- alg11.L (ALG11, alpha-1,2-mannosyltransferase L homeolog): is active in, ISS | located in, IEA
- rtn1.L (reticulon 1 L homeolog): located in, IDA PMID:17969151; IEA

Genes annotated directly: located in, IEA (741):
abcb6.L, abcc4.L, abhd12.L, abhd12.S, acsl6.L, agmo.L, agpat4.L, agpat4.S, aldh3a2.L, aldh3a2.S, alg1.L, alg10.L, alg10.S, alg11.S, alg12.L, alg13.L, alg14.L, alg14.S, alg2.L, alg3.S, alg5.L, alg5.S, alg6.L, alg6.S, alg8.S,
alg9.L, alox5ap.L, alox5ap.S, amfr.L, amfr.S, ankle2.L, ankrd13c.L, ankrd13c.S, arl6ip5.L, arl6ip5.S, arv1.L, arv1.S, atf6.L, atf6.S, atg2a.L, atg2b.L, atg2b.S, atg9a.L, atg9a.S, atl1.L, atl1.S, atl2.L, atl2.S, atl3.L, atp10a.L,
atp10b.L, atp11a.L, atp11a.S, atp11c.L, atp11c.S, atp13a1.L, atp2a1.S, atp2a2.S, atp2a3.L, atp2a3.S, atp6ap2.L, atp6ap2.S, awat1.L, awat1.S, bcap29.L, bcap29.S, bcap31.L, bcl2.L, bcl2.S, becn1.L, bet1.L, bet1.S, bfar.L, bnip1.L, bnip1.S,
bscl2.L, calu.L, calu.S, camlg.L, canx.L, canx.S, card19.L, cdkal1.S, cept1.S, cers2.S, cers3.L, cers3.S, cers5.L, cers5.S, cers6.L, cftr.S, clcc1.S, clgn.L, clgn.S, clstn2.S, clstn3.L, clstn3.S, creb3.S, creb3l1.L, creb3l1.S,
creb3l2.L, creb3l2.S, creb3l4.L, creb3l4.S, cyb5a.L, cyb5a.S, cyb5r3.L, cyb5r3.S, cybc1.L, cyp1a1.L, cyp1a1.S, cyp1b1.L, cyp21a2.L, cyp26a1.L, cyp26a1.S, cyp26b1.L, cyp26b1.S, cyp2a6.10.L, cyp2a6.11.L, cyp2a6.11.S, cyp2a6.13.L, cyp2a6.2.L, cyp2a6.2.S, cyp2a6.3.L, cyp2a6.4.L,
cyp2a6.5.L, cyp2a6.7.L, cyp2a6.8.L, cyp2a6.9.L, cyp2a6.L, cyp2a6.S, cyp2c8.2.L, cyp2r1.L, cyp2r1.S, cyp39a1.L, cyp3a5.L, cyp46a1.2.L, cyp46a1.3.L, cyp46a1.L, cyp4b1.2.L, cyp4b1.3.L, cyp4b1.4.L, cyp4b1.5.L, cyp4b1.6.L, cyp4b1.L, cyp4f2.L, cyp4f22.S, cyp4v2.L, cyp51a1.L, cyp51a1.S,
cyp7a1.L, cyp7b1.L, cyp8b1.2.L, cyp8b1.S, dad1.L, dad1.S, ddost.L, ddost.S, ddrgk1.L, degs1.L, degs1.S, degs2.L, degs3.L, degs3.S, derl1.L, dgat1.L, dgat2.S, dgat2l6.L, dhcr24.L, dhcr24.S, dhcr7.L, dhcr7.S, dhdds.L, dhdds.S, dhh.L,
dhh.S, dhrs7b.L, dio1.L, dipk1a.L, dipk1a.S, dipk1b.L, dipk1b.S, dipk1c.L, dipk1c.S, dlg1.L, dlg1.S, dnajb12.L, dnajb12.S, dnajb14.L, dnajb14.S, dnajc1.L, dnajc1.S, dnajc16.L, dnajc16.S, dolk.S, dolpp1.L, dpagt1.L, dpm2.L, dpm2.S, dpm3.L,
dst.L, duoxa1.L, duoxa1.S, edem1.L, eif2ak3.S, eif5a2.L, eif5a2.S, elovl1.L, elovl1.S, elovl2.L, elovl2.S, elovl4.S, elovl5.L, elovl5.S, elovl7.L, elovl7.S, emc1.S, emc10.S, emc3.L, emc6.L, ephx1.L, epm2a.L, erap1.L, erg28.L, ergic1.L,
ergic1.S, ergic2.S, ergic3.L, ergic3.S, erlin2.L, erlin2.S, ermp1.L, ern1.L, ern1.S, ern2.L, ern2.S, ero1a.L, esyt1.S, esyt3.L, esyt3.S, ext1.L, ext1.S, ext2.L, ext2.S, extl2.L, extl3.L, extl3.S, fa2h.L, fa2h.S, fads2.L,
fdft1.L, fdft1.S, fitm1.L, fitm1.S, fitm2.L, flrt1.L, flrt1.S, flrt3.L, flrt3.S, flvcr2.L, fmo2.L, fmo3.L, fmo5.2.L, fmo5.2.S, fmo5.L, fzd6.L, fzd6.S, g6pc1.2.L, g6pc1.2.S, g6pc1.3.L, g6pc1.3.S, g6pc1.L, g6pc1.S, g6pc3.L, gabarapl2.L,
gabarapl2.S, gba2.S, get1.L, get1.S, ggcx.L, gosr2.L, gosr2.S, gpaa1.L, gper1.L, gper1.S, gucy2c.L, gucy2d.S, hacd1.L, hacd1.S, hacd2.S, hacd3.L, hacd3.S, hacd4.L, has2.L, has2.S, hhat.L, hhatl.L, hhatl.S, hm13.L, hm13.S,
hmgcr.L, hmgcr.S, hpd-like.2.L, hpd.L, hsd11b1.L, hsd11b1.S, hsd17b12.L, hsd17b12.S, hsd17b3.L, hsd3b1.L, hsd3b7.L, hsd3b7.S, hsdl1.L, icmt.L, icmt.S, ihh.L, ihh.S, insig1.L, insig1.S, insig2.L, itpr1.L, itpr1.S, jagn1.L, jagn1.S, jph1.L,
jph1.S, jph2.L, jph2.S, jph3.L, jph4.L, jph4.S, kcnk16.L, kdelr1.L, kdelr1.S, kdelr3.S, klhl14.L, klhl14.S, klhl41.L, klhl41.S, ktn1.L, lbr.S, lmbr1l.S, lmf1.L, lmf2.L, lnpk.S, lpcat3.L, lpcat3.S, lpcat4.S, lrit3.L, lrrc59.S,
lrrc8a.L, lrrc8a.S, lrrc8c.L, lrrc8d.L, lrrc8d.S, lrrc8e.L, lss.S, ltc4s.2.L, magt1.L, magt1.S, man1b1.L, mapkap1.L, mapkap1.S, marchf2.S, marchf5.L, marchf6.L, mboat1.S, mboat2.L, mboat7.L, mbtps1.L, mest.L, mfsd2a.L, mfsd2a.S, mgst1.L, mgst2.S,
mia3.L, mia3.S, mlec.L, mlec.S, mmp23b.L, mmp23b.S, mogat1.L, mogat2.2.L, mogat2.L, mogs.L, mospd1.L, mrap2.L, mrap2.S, mtor.L, myrf.L, nat8l.L, nat8l.S, ncln.L, ncln.S, nfe2l1.L, nfe2l1.S, nomo3.L, nsdhl.L, nsdhl.S, nus1.L,
nus1.S, ormdl1.L, ormdl2.L, ormdl2.S, osbpl3.L, osbpl3.S, osbpl6.L, osbpl6.S, osbpl8.L, osbpl8.S, ost4.L, p4htm.L, p4htm.S, panx1.L, panx2.L, panx2.S, parp16.L, pdcd6.L, pdzd8.S, pemt.L, pgrmc1.L, pi4k2b.S, piga.L, pigb.L, pigb.S,
pigf.L, pigf.S, pigg.S, pigl.L, pigm.L, pign.S, pigo.L, pigs.L, pigu.L, pigw.S, pigx.L, pigz.L, pitpnb.2.L, pitpnb.S, pkd2.L, pkmyt1.S, pld1.L, pld1.S, pln.L, pln.S, plod2.L, plod2.S, plod3.L, plpp2.L, plpp3.L,
plpp3.S, plpp6.L, plpp6.S, pnpla6.L, pofut2.L, pofut2.S, pofut3.L, pofut4.L, pofut4.S, pomgnt2.L, pomk.L, pomt1.S, pomt2.L, por.L, por.S, porcn.L, preb.L, psen1.L, psen2.L, psen2.S, ptdss1.S, ptdss2.L, ptdss2.S, ptgis.L, ptgs1.S,
ptgs2.L, ptgs2.S, rab21.L, rab21.S, rab2a.S, rab2b.L, rab2b.S, rab5if.L, rasgrp1.L, rasgrp1.S, rce1.S, rdh10.L, rdh10.S, reep3.L, reep3.S, reep4.L, reep4.S, reep5.L, reep5.S, reep6.L, retreg1.L, retreg1.S, retreg3.L, retreg3.S, rft1.L,
rhbdd1.L, rhbdf1.S, rhbdf2.L, rhbdf2.S, rheb.L, rheb.S, ric3.S, rnf121.L, rnf121.S, rnf13.L, rnf13.S, rnf139.L, rnf139.S, rnf170.L, rnf170.S, rnf180.S, rnf19b.L, rnf26.L, rnf43.L, rnf43.S, rnft1.L, rpn1.L, rpn1.S, rpn2.L, rpn2.S,
rrbp1.L, rrbp1.S, rsad2.L, rsad2.S, rtn2.L, rtn2.S, rtn3.L, rtn3.S, rtn4.L, rtn4.S, sar1a.L, sar1a.S, sar1b.L, saraf.L, scap.L, scd.L, scd.S, sec11a.L, sec11a.S, sec11c.L, sec11c.S, sec16a.L, sec16a.S, sec16b.L, sec22a.L,
sec22a.S, sec22b.L, sec22b.S, sec22c.L, sec23a.L, sec23a.S, sec23b.L, sec24a.L, sec24a.S, sec24b.L, sec24b.S, sec24c.L, sec24c.S, sec24d.L, sec24d.S, sec31b.L, sec31b.S, sec61a1.L, sec61a1.S, sec61b.L, sec61g.L, sec61g.S, sec62.L, sec62.S, sec63.L,
sec63.S, sel1l.L, selenoi.S, selenos.L, selenos.S, selenot.L, selenot.S, serinc1.L, serinc1l.L, serp1.S, serp2.S, sez6l.S, sgpl1.L, sgpp1.L, shh.L, shh.S, shisa2.L, shisa3.S, sigmar1.L, slc10a7.L, slc10a7.S, slc33a1.L, slc33a1.S, slc35b1.L, slc35b1.S,
slc35g1.L, slc37a1.L, slc37a1.S, slc37a2.S, slmap.L, slmap.S, smpd4.L, soat1.L, soat1.S, soat2.S, sorl1.L, sort1.S, spcs1.L, spcs2.L, spcs2.S, spcs3.L, spcs3.S, sptlc2.L, sptlc2.S, sptlc3.L, sptlc3.S, sptssa.L, sptssa.S, sptssb.L, sqle.L,
sqle.S, srd5a1.S, srd5a2.L, srd5a2.S, srd5a3.L, srd5a3.S, srebf1.L, srebf1.S, srebf2.L, srebf2.S, srpra.L, srprb.L, srprb.S, ssr1.L, ssr1.S, ssr2.S, ssr3.L, ssr3.S, ssr4.L, stim1.L, stim2.S, stt3a.L, stt3a.S, stt3b.L, stt3b.S,
stx18.L, stx18.S, surf4.2.L, surf4.S, syvn1.L, syvn1.S, tab1.L, tab1.S, tap2.L, tbxas1.L, tecr.L, tecr.S, tex2.2.L, tex2.2.S, tlr3.L, tm7sf2.L, tmco1.S, tmed1.L, tmed1.S, tmed10.L, tmed10.S, tmed2.L, tmed2.S, tmed4.L, tmed4.S,
tmed5.L, tmed5.S, tmed6.L, tmed6.S, tmed7.L, tmed7.S, tmed9.L, tmed9.S, tmem129.L, tmem147.L, tmem178a.L, tmem203.S, tmem208.S, tmem214.L, tmem214.S, tmem35a.L, tmem38b.L, tmem38b.S, tmem39b.L, tmem43.L, tmem98.S, tmx1.L, tmx1.S, tmx2.S, tmx3.L,
tmx3.S, tmx4.L, tram1.L, tram1.S, triqk.L, tusc3.L, ube2j1.L, ube2j1.S, ube2j2.L, ube2j2.S, ubxn4.L, ubxn4.S, uchl1.L, uchl1.S, ugt1a1.L, use1.L, vamp7.L, vamp7.S, vapa.L, vkorc1.S, vkorc1l1.L, vkorc1l1.S, vma12.L, vma21.L, vmp1.L,
wdr83os.L, wfs1.L, XB5761350.S, XB5798854.L, XB5863530.S, xbp1.L, xxylt1.S, yif1b.L, yif1b.S, yipf5.S, zdhhc4.L, zdhhc9.L, zdhhc9.S, zmpste24.L, zw10.L, zw10.S

Genes annotated directly: located in, ISS; IEA (40):
- aup1.S (AUP1, lipid droplet regulating VLDL assembly factor S homeolog)
- ccdc47.S (coiled-coil domain containing 47 S homeolog)
- cftr.L (cystic fibrosis transmembrane conductance regulator L homeolog)
- cisd2.L (CDGSH iron sulfur domain 2 L homeolog)
- cisd2.S (CDGSH iron sulfur domain 2 S homeolog)
- dgat2.L (diacylglycerol O-acyltransferase 2 L homeolog)
- emc1.L (ER membrane protein complex subunit 1 L homeolog)
- emc10.L (ER membrane protein complex subunit 10 L homeolog)
- emc2.L (ER membrane protein complex subunit 2 L homeolog)
- emc2.S (ER membrane protein complex subunit 2 S homeolog)
- emc4.L (ER membrane protein complex subunit 4 L homeolog)
- emc6.S (ER membrane protein complex subunit 6 S homeolog)
- esyt2.L (extended synaptotagmin-like protein 2 L homeolog)
- esyt2.S (extended synaptotagmin-like protein 2 S homeolog)
- gpat3.L (glycerol-3-phosphate acyltransferase 3 L homeolog)
- ier3ip1.L (immediate early response 3 interacting protein 1 L homeolog)
- ilvbl (ilvB (bacterial acetolactate synthase)-like)
- kdelr2.L (KDEL endoplasmic reticulum protein retention receptor 2 L homeolog)
- kdelr3.L (KDEL endoplasmic reticulum protein retention receptor 3 L homeolog)
- ldaf1.L (lipid droplet assembly factor 1 L homeolog)
- ldaf1.S (lipid droplet assembly factor 1 S homeolog)
- lmbr1l.L (limb development membrane protein 1-like L homeolog)
- lmbrd1.L (LMBR1 domain containing 1 L homeolog)
- lnpk.L (lunapark, ER junction formation factor L homeolog)
- mmgt1.L (membrane magnesium transporter 1 L homeolog)
- mmgt1.S (membrane magnesium transporter 1 S homeolog)
- pgap1.L (post-GPI attachment to proteins 1 L homeolog)
- pi4k2b.L (phosphatidylinositol 4-kinase type 2 beta L homeolog)
- pld3.L (phospholipase D family member 3 L homeolog)
- sacm1l.L (SAC1 like phosphatidylinositide phosphatase L homeolog)
- selenok.S (selenoprotein K S homeolog)
- slc37a2.L (solute carrier family 37 (glucose-6-phosphate transporter), member 2 L homeolog)
- slc37a3.L (solute carrier family 37 member 3 L homeolog)
- tmem170a.S (transmembrane protein 170A S homeolog)
- tmem178a.S (transmembrane protein 178A S homeolog)
- tmem208.L (transmembrane protein 208 L homeolog)
- tmem39b.S (transmembrane protein 39B S homeolog)
- tmem41b.L (transmembrane protein 41B L homeolog)
- tmem98.L (transmembrane protein 98 L homeolog)
- uba5.S (ubiquitin like modifier activating enzyme 5 S homeolog)

Genes annotated directly: located in, IEA; ISS (4):
vapb.S, saraf.S, scap.S, ormdl1.S

Further genes annotated to more specific terms (30):
aqp8.L, aqp8.S, casq1.S, ccdc47.L, emc8.L, emc8.S, emc9.L, fkbp1a.L, maco1.L, maco1.S, ostc.L, ostc.S, pi4kb.L, pigk.S, pigt.L, plod1.L, plod1.S, ryr1.L, ryr3.L, slc30a7.L, slc30a7.S, srl.L, srl.S, suco.S, tmem258.L,
tmem38a.L, tmem38a.S, traf2.L, ufd1.L, ufd1.S
